Organism: Homo sapiens
Source: ChEA3 tissue library, breast
Content: genes co-expressed with the factor in samples of this tissue

Co-expressed genes (300):
RP11-436M15.1, CYCSP2, RP11-458I7.1, PRR13P5, RPL31P2, RP5-882O7.1, RP4-569D19.5, RP11-447H19.4, RPL36AP43, RP11-425L10.1, RP11-328L11.1, MT1P3, AC068657.2, RPL7P9, RP11-12K11.1, HSPA4, AC005786.3, RP11-692N5.2, RP11-478C6.4, RP5-1009N12.1, MARVELD2, RP11-283C24.2, PTMAP2, RPL41P2, HSPE1P5,
RP11-563H6.1, BOLA3P3, CTD-2062F14.2, MT1CP, MT2P1, RPL7P2, H2BC19P, AF277315.13, RPL15P3, RPS24P7, NACA3P, RP11-34P1.2, THTPA, MRPS18CP4, RPL35P4, RP11-108K3.5, CDH6, CTD-2218G20.1, SNRPFP1, ATP5F1AP2, RP11-1042B17.1, RPS7P8, AC016727.3, RPL6P27, AC079767.3,
ANKRD19P, MT1P1, RP11-585K6.2, KB-1592A4.16, RP11-234N17.1, RP11-123K3.4, FAM86JP, RPL7P7, RPS7P4, RAD9A, CFAP251, RP11-325O24.5, HNRNPA1P59, RPSAP73, RPL35P8, CTD-2013N17.1, RP1-181J22.1, RP11-3K24.2, RP11-485B17.12, RP11-107F6.4, RP11-468E2.2, THAP5, COL8A1, RP11-315D16.2, RP11-550C4.4,
RP11-692M12.5, RPL27AP, NBPF5P, CYCSP55, TPTE, CTD-2287O16.1, FOXH1, RP11-502F1.2, RPS20P10, RP11-345J4.6, SCYL3, RPL34P27, RPS17P1, ZNG1C, AC012513.4, RPL34P26, RP11-355I22.8, PHKG1, NUDT17, MRPS21, NDUFA3, FAM184B, RMND5B, POLR2J, AC006461.2,
SALL4, RPL34P1, RP11-377K22.2, ZC3H8, COX17P1, RWDD4P2, MRPS23, CTC-260F20.3, RP11-57C19.6, RPL24P8, H2BC20P, RPS17P2, RP11-435I10.4, EME1, RP11-468E2.4, BTBD7P1, FIMP1, RP1-159A19.3, RPS20P2, BTBD9, EIF4A1P11, TRMT112P6, PARD6B, FOXP1, KRT18P53,
ZNF26, RP5-837I24.5, SPATA4, RPL7AP33, CCDC89, RP11-829H16.1, SINHCAFP3, BCL11A, SPOUT1, SHOX, RP1-200G19.1, MTCO2P2, DEGS2, RPL15P20, UQCC3, RP5-1099D15.1, SKIL, BRICD5, RP11-542C16.2, RAD54L2, DNASE1, AC012671.2, PPARA, RP4-814D15.2, RPSAP20,
MLLT3, ANK3, TUBD1, EEF1B2P6, GPM6A, PTCD1, RP11-345J4.5, RP11-433A19.2, POLE4, RP11-477G18.2, RNF168, HMGB1P22, YIPF4, C5orf63, NRCAM, MKRN5P, RPS29, RP3-393B19.1, CHCHD5, MIDEAS, RP11-1029F8.1, FAM120B, KB-1582A10.1, TUBA5P, CASTOR3P,
USP8, RBMX2, MRPL52, RP11-382A20.3, RPL13, RP11-96L14.7, KLHL34, RP5-928E24.4, EEF1DP7, OXA1L, RPL32, FIS1, RP11-409O11.3, RP11-332E4.1, CD47, ATP5MJ, RP11-2J18.1, C21orf58, RPL37P25, ZNF280B, RP11-648L3.1, RPS23P8, RAD51C, RP11-314A20.1, CTB-63M22.1,
EEF2KMT, RP11-79E3.1, CHD6, RPS21, RPL36, RPL37P2, AL121578.7, AL691477.1, RP11-681N23.1, PTMAP5, SOX11, RP3-403A15.1, RBM8A, RP1-199H16.6, TM7SF2, RP11-318C24.1, PFDN4, PCDHGA10, TCHH, RPS29P12, MRPS11, ZNF268, MAVS, MACC1, TYW2,
RP11-359M6.2, DALRD3, UBA52, HNRNPA1P54, RPS20P4, RP11-230C9.1, AC015977.5, P2RY11, FAM161B, LLPH, GDPGP1, AC007192.4, MLYCD, OR8D1, SYT14, RP11-38O23.4, RPL21P7, BOLA2, RPSAP5, ZNF688, RP11-174N3.4, RPL37AP8, RPS12P23, JMJD8, CCDC170,
H4C3, ENSA, ZC3H18, PLEKHA3, GPATCH2, Z97634.3, THAP3, ELOB, NCALD, PDAP1, IER5L, ALKBH4, RP11-94D20.1, FGF8, DNAJC2, NDUFV3, MRGBP, RP11-8J23.1, RP13-585F24.1, PSMD7, RSBN1L, TMEM223, EMP2, COX5B, HIRIP3,
NSMCE2, LMOD3, UBE2W, ATP5MC1P6, ANKS1B, METTL2A, RNASEK-C17orf49, AC017080.1, RPSAP48, TLK2, RP9, GEMIN7, PIN4P1, DGCR6, PPP2R2D, TSLIG1, SLC25A37, UQCRQ, ZNF629, POLR2L, OSBPL2, RP11-864N7.2, POM121B, ORMDL2, PLCG2

Transcription factor: ZNF3 (zinc finger protein 3)
